Set: Slipped Capital Femoral Epiphyses
Species: Homo sapiens
Database: Harmonizome dataset DisGeNET Gene-Disease Associations
Link: https://www.disgenet.org/browser/0/1/0/C0149887
Set type: disease
Association: gene-disease associations curated from genetic association studies
Measurement: genetic association by data aggregation from genome-wide association and other genetic association studies

Genes (15):
RSPRY1 GH1 ACAN RET DNAJC21 KRIT1 NPR2 LEP PCNT CALM2 CALM1 CAMKMT SBDS SRP54 CALM3
